GO term: vesicle membrane
Species: Dictyostelium discoideum
Database: Gene Ontology annotations
Description: The lipid bilayer surrounding any membrane-bounded vesicle in the cell.
Identifier: GO:0012506
Parent terms: is a organelle membrane; part of vesicle
Child terms with annotated genes: cytoplasmic vesicle membrane (205)
Aspect: cellular component
Evidence codes: IBA biological aspect of ancestor; IDA direct assay

Genes annotated directly (4):
- psvA (prespore vesicle protein): located in, IDA PMID:1995398
- crtp1 (chloroquine resistance transporter-like protein): located in, IDA PMID:15883156
- nramp1 (natural resistance-associated macrophage protein): located in, IDA PMID:16138906
- lmpA (lysosomal integral membrane glycoprotein): is active in, IBA | part of, IDA PMID:10189376

Genes annotated directly: is active in, IBA (5):
- nxnA (annexin VII)
- DDB_G0279285 (UBX domain-containing protein)
- lmpB (hypothetical protein)
- nxnB (annexin I)
- lmpC (hypothetical protein)

Further genes annotated to more specific terms (201):
DDB_G0275301 DDB_G0274805 yipf1 arcA DDB_G0272999 amtA rab14 vti1B vatM myoJ vamp7B p2xB DDB_G0270238 DDB_G0268424 sec24l kif1 phgA dicA alxA rab8A vps13B DDB_G0277133 DDB_G0277971 racG ap3s1
vacA DDB_G0293712 ap1b1 vatP ap2a1-1 vps46 DDB_G0289571 snpA amtB arcE DDB_G0276969 vps60 arpC DDB_G0275337 vps25 D2 vta1 sec23 chcA atg6A gol DDB_G0288323 p2xA empB lvsA
vps13F vps2B dnajc13 pip5k3 rpkA vatD-1 cpnA vps45 cpras1 phg2 tsg101 pcp vatE atg6B arcC rab5A DDB_G0275815 vps35 mgp1 DDB_G0275331 p80 DDB_G0288405 DDB_G0267948 DDB_G0282209 apm3
dhcA DDB_G0285365 tstD vps20 wasA ap2s1 vatD-2 sec31 vatH DDB_G0285555 Dd5P4 clc copG vwkA DDB_G0280955 copA empA DDB_G0292878 vps13A vps29 arcB DDB_G0268452 copB DDB_G0281891 copZ1
vps13E cryS apm2 patA rabS p2xD ap1s2 syn8A DDB_G0292396 sybA DDB_G0286735 vps16 vatC cap DDB_G0285711 drkC sybB ap1s1 DDB_G0270284 ykt6 vamp7A vps5 wimA iplA DDB_G0285901
vps2A DDB_G0276395 vps32 vps37 vps36 wdr91 vps24 sarB DDB_G0279649 rab2A DDB_G0288569 cybA vatB snpC amtC vacB vps22 sarA vps13D epnA DDB_G0286707 DDB_G0269942 DDB_G0292610 arpB DDB_G0268702
DDB_G0283355 DDB_G0293086 vatF rab7A DDB_G0282233 DDB_G0291344 vps4 DDB_G0289233 DDB_G0281235 ap1g1 DDB_G0283087 dymA DDB_G0271044 p2xE DDB_G0289833 copE DDB_G0289909 tipC vps28 myoB vps55 DDB_G0293284 nsfA spiA arcD
sec24 copB2 DDB_G0275765 gxcDD sec13 ap3b-2 DDB_G0287325 atg9 DDB_G0276221 abcG2 ap2a1-2 tmem50 p2xC ap3b-1 DDB_G0279183 DDB_G0279059 rab11A ap3d1 vti1A fcsA DDB_G0280921 litaf DDB_G0283271 syn7A apm1
comA
